Structure: Z1
Species: Caenorhabditis elegans
Database: Alliance of Genome Resources curated wild-type expression
Description: Somatic gonad precursor cell
Identifier: WBbt:0004577
Parent terms: is a embryonic cell; is a somatic gonad precursor

Genes expressed here (52):
- egl-43 (Zinc finger protein egl-43): (Nematoda Life Stage, immunohistochemistry) PMID:10049362
- ife-4 (Eukaryotic translation initiation factor 4E-4): (L1 larva Ce, in situ reporter) PMID:31336098
- nhr-111 (Nuclear hormone receptor family member nhr-111): (Nematoda Life Stage, in situ reporter) PMID:22690911
- mig-38 (Abnormal cell migration protein 38): (Nematoda Life Stage, in situ reporter) PMID:22732572
- pes-1 (Forkhead box protein pes-1): (Nematoda Life Stage, in situ reporter) PMID:26497144; (Nematoda Life Stage, in situ reporter) PMID:23586691; 1 more
- daf-12 (Nuclear hormone receptor HR3;Nuclear hormone receptor family member daf-12): (Nematoda Life Stage, in situ reporter) PMID:10859169
- mnp-1 (Matrix non-peptidase homolog 1): (comma embryo Ce, in situ reporter) PMID:18452914; (3-fold embryo Ce, in situ reporter) PMID:18452914; 3 more
- fkh-6 (Forkhead transcription factor fkh-6): (Nematoda Life Stage, in situ reporter) PMID:14993191
- mir-84 (ncRNA): (L1 larva Ce, in situ reporter) PMID:16217741
- gon-14 (HAT C-terminal dimerization domain-containing protein): (Nematoda Life Stage, in situ reporter) PMID:16322520; (Nematoda Life Stage, in situ reporter) PMID:15133127
- catp-6 (Cation-transporting ATPase 13A3;Cation-transporting P-type ATPase N-terminal domain-containing protein;putative cation-transporting ATPase catp-6): (Nematoda Life Stage, in situ reporter) PMID:24130856
- dgn-1 (Dystroglycan 1): (Nematoda Life Stage, in situ reporter) PMID:16611689
- nhr-25 (Nuclear hormone receptor family member nhr-25): (Nematoda Life Stage, immunohistochemistry) PMID:16890160
- ckb-3 (Putative choline kinase B3): (Nematoda Life Stage, in situ reporter) PMID:26497144
- egl-27 (Egg-laying defective protein 27;GATA-type domain-containing protein): (Nematoda Life Stage, in situ reporter) PMID:21177963
- tag-77 (FYVE, RhoGEF and PH domain-containing protein tag-77): (Nematoda Life Stage, in situ reporter) PMID:19540360
- inx-21 (Innexin): (Nematoda Life Stage, immunohistochemistry) PMID:25195067
- gem-1 (MFS domain-containing protein): (Nematoda Life Stage, in situ reporter) PMID:19087963
- mdf-1 (uncharacterized protein): (Nematoda Life Stage, immunohistochemistry) PMID:18309291
- inx-22 (Innexin): (Nematoda Life Stage, immunohistochemistry) PMID:25195067
- prps-1 (ribose-phosphate diphosphokinase): (L1 larva Ce, expression assay) PMID:31138122
- F52D2.7 (uncharacterized protein): (Nematoda Life Stage, in situ reporter) PMID:26497144
- R11A5.3 (uncharacterized protein): (Nematoda Life Stage, in situ reporter) PMID:26497144
- unc-39 (Homeobox protein unc-39): (Nematoda Life Stage, in situ reporter) PMID:15282156
- ceh-8 (Homeobox domain-containing protein;Homeobox protein ceh-8): (Nematoda Life Stage, in situ reporter) PMID:26497144
- hlh-2 (Helix-loop-helix protein hlh-2): (Nematoda Life Stage, in situ reporter) PMID:21784067
- tra-1 (Sex-determining transformer protein 1): (Nematoda Life Stage, immunohistochemistry) PMID:15294864
- ect-2 (Protein ECT2): (Nematoda Life Stage, in situ reporter) PMID:19540360
- mdl-1 (Mad-like protein 1): (Nematoda Life Stage, in situ reporter) PMID:9764821
- lin-28 (Protein lin-28): (Nematoda Life Stage, in situ reporter) PMID:30745431
- mig-2 (Ras-related C3 botulinum toxin substrate 1;Signal recognition particle protein): (Nematoda Life Stage, in situ reporter) PMID:9298900
- wdr-5.1 (WD repeat-containing protein wdr-5.1): (Nematoda Life Stage, in situ reporter) PMID:17967446
- mig-5 (Segment polarity protein dishevelled homolog mig-5): (Nematoda Life Stage, in situ reporter) PMID:16899238
- mir-237 (ncRNA): (L3 larva Ce, in situ reporter) PMID:16217741; (L2 larva Ce, in situ reporter) PMID:16217741; 1 more
- mig-6 (Papilin): (Nematoda Life Stage, in situ reporter) PMID:17090602
- swt-3 (Sugar transporter SWEET1): (embryo Ce, RNA in situ) PMID:32550352
- cki-1 (Cyclin-dependent kinase inhibitor 1): (Nematoda Life Stage, in situ reporter) PMID:9716524
- inx-14 (Innexin-14): (Nematoda Life Stage, immunohistochemistry) PMID:25195067
- dsh-2 (DiSHevelled related): (Nematoda Life Stage, immunohistochemistry) PMID:15907376
- hnd-1 (Hand transcription factor 1): (Nematoda Life Stage, in situ reporter) PMID:12756172
- inx-8 (Innexin-8): (Nematoda Life Stage, immunohistochemistry) PMID:25195067
- pix-1 (SH3 domain-containing protein): (Nematoda Life Stage, in situ reporter) PMID:19540360
- sdz-1 (Skn-1 dependent zygotic transcript 1 protein): (Nematoda Life Stage, in situ reporter) PMID:26497144
- inx-9 (Innexin): (Nematoda Life Stage, immunohistochemistry) PMID:25195067
- lin-26 (Transcription factor lin-26): (Nematoda Life Stage, in situ reporter) PMID:14732406; (Nematoda Life Stage, immunohistochemistry) PMID:9671593; 1 more
- mcm-4 (DNA replication licensing factor mcm-4): (Nematoda Life Stage, immunohistochemistry) PMID:21146520
- ehn-3 (Zinc finger protein ehn-3): (Nematoda Life Stage, in situ reporter) PMID:31138122
- K03B8.8 (Conserved secreted protein): (Nematoda Life Stage, in situ reporter) PMID:26497144
- cgef-1 (DH domain-containing protein): (Nematoda Life Stage, in situ reporter) PMID:19540360
- gvd-1 (Mediator of RNA polymerase II transcription subunit 21): (Nematoda Life Stage, in situ reporter) PMID:37310364
- lag-2 (Protein lag-2): (L1 larva Ce, in situ reporter) PMID:28648843
- gem-4 (Nicotinic receptor-associated protein 1): (Nematoda Life Stage, in situ reporter) PMID:14573470
